Organism: Drosophila melanogaster
Source: Alliance of Genome Resources disease annotations
Evidence codes: IEA electronic annotation

Associated genes (3):
- Ank (Ankyrin): implicated via orthology, IEA based on Ank2 (Mmu)
- Ank2 (Ankyrin 2): implicated via orthology, IEA based on Ank2 (Mmu)
- Trpm (Transient receptor potential cation channel, subfamily M): implicated via orthology, IEA based on trpm7 (Dre)

Further genes annotated to more specific terms (20):
Ca-alpha1D, Gbeta13F, Ih, Mhc, nec, para, Spn27A, Spn28B, Spn28Da, Spn28Db, Spn28F, Spn31A, Spn38F, Spn42Dd, Spn43Aa, Spn47C, Spn53F, Spn55B, Spn88Ea, Spn88Eb

Disease: sinoatrial node disease
A heart conduction disease that is characterized by dysfunction of the impulse-generating (pacemaker) tissue located in the right atrium of the heart which generates normal sinus rhythm.
Identifier: DOID:0050824
Synonyms: SA node; sinoatrial node disorder; sinuatrial node
Parent terms: is a heart conduction disease; is a muscle tissue disease
Child terms with annotated genes: sick sinus syndrome (22)
